Organism: Homo sapiens
Source: miEAA, GO Annotations indirect mature

microRNAs (15):
- hsa-miR-6889-3p
- hsa-miR-654-3p
- hsa-miR-5008-3p
- hsa-miR-192-5p
- hsa-miR-218-5p
- hsa-miR-26b-5p
- hsa-miR-215-5p
- hsa-miR-6737-3p
- hsa-miR-3977
- hsa-miR-4666b
- hsa-miR-7157-3p
- hsa-miR-8485
- hsa-miR-636
- hsa-miR-125b-5p
- hsa-miR-4643

microRNA set: 25-hydroxycholecalciferol-24-hydroxylase activity (GO:0008403)
